Organism: Homo sapiens
Source: Harmonizome dataset GWASdb SNP-Phenotype Associations
Set type: phenotype
Association: gene-phenotype associations by manual GWAS curation
Measurement: genetic association by data aggregation from genome-wide association and other genetic association studies

Genes (365):
HLA-DRA, IL23R, STAT4, TSBP1, LPP, ATG16L1, NOTCH4, TNXB, BLTP1, OTUD3, ATXN2, ITGAM, HLA-DPA1, ERBB3, BAG6, TAP2, MCCD1, CARINH, HLA-F-AS1, EHMT2, CLEC16A, HLA-DMB, C2, NAA25, CD58,
NKX2-3, ETS1, CTSH, HLA-DQA2, HLA-DQB2, HLA-DRB4, IL13, EVI5, TAGAP, ZGPAT, CFB, TRAF1, TNFRSF1A, TNFSF14, AHI1, TNPO3, LACC1, BTNL2, PUS10, TNIP1, HLA-DQA1, TNFAIP3, GSDMB, CEP43, MST1,
MMEL1, BACH2, GLIS3, ANKRD55, CD86, SIRPG, IL2RA, HLA-DMA, CCR6, CD69, IFIH1, PRKD2, CYP24A1, METTL1, CDSN, PSORS1C1, POU5F1, CTLA4, CBLB, STAT3, SP140, PTPN2, TNFSF15, TCF19, SLC30A7,
KIF1B, BANK1, RNF5, BRD2, NCOA5, SPRED2, PPT2, CDKAL1, ZMIZ1, STAT2, LOC100506459, ITLN1, JAZF1, INAVA, ATXN2L, AGAP2, HORMAD2, SBNO2, DHX16, ICOSLG, AGER, TIMMDC1, MALT1, CD247, CD6,
IGF2, PHRF1, DKKL1, MAPK1, ZNF767P, SKAP2, ICOS, RNASEL, HLA-DPB1, PXK, PLEK, PVT1, ARHGAP31, CD40, CLECL1, CD226, SPATA2, MPV17L2, MERTK, C6orf15, ADAD1, SLC15A2, UBASH3A, BATF, CIMAP1B,
IL7R, CTNNA3, MLANA, ZFP90, LOC100506047, SLC44A4, IL17REL, MACIR, FAM107A, HLA-F, RPS6KB1, KCNMA1, ZBTB46, MANBA, SOX5, PRRC2A, HSPA1L, WHR1, MGAT5, EPS15L1, SKIC2, HCG22, HACE1, PRKRA, SPEF2,
LOC100294145, NELFE, SAE1, AK5, SUMF1, MSH5, MPHOSPH9, MYNN, SNHG28, TMEM39A, CLSTN2, SYK, GRB10, ARHGEF10, GPC5, PVR, ZNF433, KIF21B, VAV2, TRIM31, KANK1, MUCL3, LINC01551, ASAP1, PDZRN4,
CSMD1, LEKR1, NDFIP1, DNAJB11, RAPGEF5, RPL5, RREB1, RELN, FCRL3, NRXN1, MOG, C1GALT1, ALPK2, TRIM2, EGFL6, CHST12, PLCL2, NLRP11, CARMIL1, SLC24A3, TIAM1, TOGARAM2, TLL1, PCSK5, YWHAG,
MET, AXDND1, OPCML, TG, KPNB1, IL12A, LOC100506023, NCKAP5, GPR75-ASB3, SAMD12, VTI1A, POPDC3, POU2F3, FHIT, DDX39B, IMMP2L, HSDL1, ETV6, CDH18, PCDH7, DYSF, DIPK1A, ELMO1, ERBB4, PHACTR2,
HS6ST3, TRIM10, HDAC9, SDCBP2, NXN, TBC1D4, CLDN14, RNF213, PARD3B, TNKS, SMAD3, EFNA5, APBB1IP, MCTP2, CNDP2, GRM7, DGKQ, DPPA2, PKIA, HEMK1, RBMS3, CCHCR1, MAML3, GATC, CYFIP1,
NKAIN2, ALDH1A2, EVA1A, HSD17B2, CD300A, ZNF423, NSD1, CASK, COL27A1, SLIT3, NPHS2, DENND1A, ERG, TGFBR3, LRRC4C, PSORS1C2, ANKRD26P3, GRIK1, NRG1, GALNT17, CTNND2, STX8, E2F5, MAGEB10, TNP2,
RBFOX1, TRAPPC9, ST6GALNAC3, LOC388210, CACNA2D1, CPVL, MUC22, PTCHD1-AS, CPE, KSR2, ARHGEF12, CADM2, MUC21, SYN3, ZBTB20, CRACD, CPNE4, AACS, RIN2, BABAM2, ARHGEF3, TRIM26, ASB3, APOM, DNAAF4,
A2ML1, PLXNA2, CNTN6, ROBO2, OSBP2, NCF4, IL6, EPHA6, SFSWAP, LOC158435, RPS6KA1, ARHGAP17, PPP3CA, ZFP69, IL7, RAB3B, HNRNPLL, RRP1B, ALK, ARMC9, GFI1, AGBL1, KDM4C, TSPAN16, IRAK2,
GRIK4, GIMAP1-GIMAP5, DSCAML1, NOL10, TENM4, CENPM, AGPAT1, CHODL, RSPO2, NPAS3, C1QB, SUSD3, DOCK2, SORBS2, CADPS2, FBXO32, USP8, HPGDS, DNM3, LRRK1, UNC5B, PTGER3, CTNNA2, ICAM3, PDZD2,
CDH11, TTYH2, IL12RB2, HAPLN1, COL25A1, PAK5, TAFA1, MXD1, HDGFL3, DIAPH1, CYB5B, LOC440600, KLRB1, DSCAM, STK39

Gene set: craniofacial osteosclerosis
Abnormally increased density of craniofacial bone tissue. (Human Phenotype Ontology, HP_0005464)
Link: http://jjwanglab.org/gwasdb/gwasdb2/gwasdb2/go_trait/HP:0005464
